Breast_Orsetti04_39genes
Homo sapiens, GeneSigDB

Table 1 Thirty-nine overexpressed genes mapping in the smallest regions of gains

Tissue: Breast
Study organism: Human
Platform: Custom cDNA Array
Source paper: PMID 15374954, Table11

Genes (24):
BIRC5, CACNG4, CD7, CDK3, COX11, ERBB2, GAA, GOSR2, GRB2, GRB7, HOXB7, LASP1, LLGL2, PRKAR1A, RAD51C, RPL19, RPS6KB1, SECTM1, SMARCD2, SRP68, SYNGR2, TIMP2, TOM1L1, WBP2
